# protein-RNA adaptor activity

Organism: Gallus gallus
Source: Gene Ontology annotations
Aspect: molecular function
Evidence codes: IBA biological aspect of ancestor; IEA electronic annotation

The binding activity of a protein that brings together another protein and an RNA, permitting those molecules to function in a coordinated way.

Genes annotated directly (4):
- DGCR8 (DGCR8, microprocessor complex subunit): enables, IEA
- LIN28A (lin-28 homolog A): enables, IEA
- SH3BGRL (SH3 domain binding glutamate rich protein like): enables, IBA; IEA
- SMARCA5 (SWI/SNF related, matrix associated, actin dependent regulator of chromatin, subfamily a, member 5): enables, IEA

Genes annotated directly: enables, IBA (5):
CSDE1, ELAVL4, FYTTD1, FYTTD1L, ZAP1

Further genes annotated to more specific terms (18):
C1QBP, FMR1, IGF2BP1, IGF2BP2, IGF2BP3, QKI, RBM33, RC3H1, RC3H2, SRSF3, THUMPD1, YBX1, YTHDC1, YTHDC2, YTHDF1, YTHDF2, YTHDF3, ZFP36L2

Identifier: GO:0140517
Parent terms: is a protein-macromolecule adaptor activity
Child terms with annotated genes: C5-methylcytidine-containing RNA reader activity (3); internal N(7)-methylguanine-containing RNA reader activity (1); protein-RNA sequence-specific adaptor activity (4); protein-tRNA adaptor activity (1); N6-methyladenosine-containing RNA reader activity (10)
